TMTC3
Homo sapiens, miEAA, NPInter mature

microRNAs (30):
- hsa-miR-103a-2-5p
- hsa-miR-1226-3p
- hsa-miR-1256
- hsa-miR-138-1-3p
- hsa-miR-142-3p
- hsa-miR-197-3p
- hsa-miR-19a-3p
- hsa-miR-19b-1-5p
- hsa-miR-19b-2-5p
- hsa-miR-3127-5p
- hsa-miR-3164
- hsa-miR-3198
- hsa-miR-338-3p
- hsa-miR-383-5p
- hsa-miR-421
- hsa-miR-4261
- hsa-miR-4309
- hsa-miR-4311
- hsa-miR-499a-3p
- hsa-miR-516b-3p
- hsa-miR-520f-3p
- hsa-miR-532-3p
- hsa-miR-544a
- hsa-miR-548g-3p
- hsa-miR-561-3p
- hsa-miR-580-3p
- hsa-miR-634
- hsa-miR-636
- hsa-miR-758-3p
- hsa-miR-888-3p
